# mmu-miR-8097

Organism: Mus musculus
Source: DIANA-TarBase v9

Targets supported by HITS-CLIP (17):
- Atp8b1 (ATPase, class I, type 8B, member 1)
- Bcl9l (B cell CLL/lymphoma 9-like)
- Ercc6l (excision repair cross-complementing rodent repair deficiency complementation group 6 like)
- H1f2 (H1.2 linker histone, cluster member)
- Hspa4 (heat shock protein family A (Hsp70) member 4)
- Il2ra (interleukin 2 receptor, alpha chain)
- Mthfd1l (methylenetetrahydrofolate dehydrogenase (NADP+ dependent) 1-like)
- Myh9 (myosin, heavy polypeptide 9, non-muscle)
- Plcxd2 (phosphatidylinositol-specific phospholipase C, X domain containing 2)
- Prrc2c (proline-rich coiled-coil 2C)
- Taok1 (TAO kinase 1)
- Thoc1 (THO complex 1)
- Tut7 (terminal uridylyl transferase 7)
- Ubr5 (ubiquitin protein ligase E3 component n-recognin 5)
- Vangl1 (VANGL planar cell polarity 1)
- Wasl (WASP like actin nucleation promoting factor)
- Zfp706 (zinc finger protein 706)
